# LINC01873

Organism: Homo sapiens
Source: Enrichr library lncHUB lncRNA Co-Expression
Set type: genes whose expression correlates most with the named gene across public RNA-seq samples
Resource: https://amp.pharm.mssm.edu/lnchub/

Genes (100):
ARHGAP23, SEMA4B, GRHL3, GJB5, ADAM17, OR56B4, POLQ, CERS3, DLG1, TET3, PRICKLE3, LSG1, PKP1, ZNF440, DSG3, DDIAS, AMMECR1, NT5C1B, NAA50, PERP, BUB1B-PAK6, KRT15, PEDS1, FZD6, TMEM40,
DIPK2A, P2RY1, CLCA2, F11R, RAB10, BMAL2, RAPGEFL1, GJB7, EIF4G1, METAP1, PRRG4, KLF5, TP63, PARD3, ADAD2, PAK6, CBY2, TRIM29, ACAP2, IQANK1, DVL3, SDC1, CRYBG2, JUP, EVPL,
DGKA, ECT2, PARD6G, PCYT1A, PGM2, KPNA4, BICD2, C12orf56, XXYLT1, SLC2A1, FAT2, GRHL1, RIPK4, LAD1, DENND2C, TMTC3, NECTIN1, GBP6, KRT5, RNF168, MFN1, SACK1H, FHIP1A, ALG1L1P, ZNF750,
ADAMTS20, SKP2, DSP, TTC22, SLC38A2, TMEM154, MAPK6, MTMR1, CNGB3, WNT7B, FRRS1, IQCM, SACK1B, DSC3, USP31, CAPNS2, CAPN1, NECTIN4, TDG, ATP11B, ABCC5, IRF6, GPR87, PITX1, OPA1
